# Phthisis bulbi

Organism: Homo sapiens
Source: Enrichr library DisGeNET
Set type: genes associated with a disease
Resource: https://www.disgenet.org

Genes (9):
COL18A1, HDAC8, KMT2A, LRP5, NIPBL, RAD21, SETD5, SMC1A, SMC3
